# anthracis

Organism: Homo sapiens
Source: Harmonizome dataset GeneRIF Biological Term Annotations
Set type: biological term
Association: gene-biological term associations from literature-supported statements describing functions of genes
Measurement: association by literature curation

Genes (13):
EXOC6, TLR6, EMILIN1, TLR2, RAPGEF3, HIF1A, C3, PRKAR2A, CXCL8, GSK3A, EMILIN2, CASP1, IL1B
